Organism: Bos taurus
Source: Gene Ontology annotations
Aspect: cellular component
Evidence codes: IBA biological aspect of ancestor; IEA electronic annotation; ISS sequence or structural similarity

Genes annotated directly (13):
- LIMK2 (LIM domain kinase 2): located in, IEA; ISS
- SKA1: is active in, IBA | located in, ISS
- PKP4 (plakophilin 4): located in, ISS; IEA
- SPOUT1 (SPOUT domain containing methyltransferase 1): is active in, IBA | located in, IEA
- NUDC (nuclear distribution C, dynein complex regulator): located in, IEA; ISS
- WNK1 (WNK lysine deficient protein kinase 1): is active in, IEA
- EML2 (EMAP like 2): colocalizes with, IEA
- EML3 (EMAP like 3): colocalizes with, IBA | located in, IEA
- MAPK1 (mitogen-activated protein kinase 1): located in, ISS (existence overlaps mitotic prometaphase; existence overlaps mitotic metaphase)
- FLCN (folliculin): located in, ISS; IEA
- KNSTRN (kinetochore localized astrin (SPAG5) binding protein): is active in, IBA | located in, IEA
- AGBL5 (AGBL carboxypeptidase 5): located in, ISS; IEA
- EFHC1 (EF-hand domain containing 1): is active in, IBA | located in, IEA

Genes annotated directly: located in, IEA (35):
SPAG5, NCOR1, CCDC117, TUBB4A, SIRT2, CDC16, SACK1D, CAMSAP1, RTRAF, GEM, EML4, NEDD9, HECW2, FAM161A, CUL3, BIRC6, TRAPPC14, KIF23, TUBB3, MAD1L1, TADA3, ANAPC7, KATNAL1, CENPE, NUP62,
TUBB1, TPR, TBCK, TUBB, HDAC3, PKD2, PKHD1, ECT2, TADA2A, NIN

Genes annotated directly: is active in, IBA (9):
CDC14B, CKAP2L, ESPL1, HAUS3, KIF11, KIF3B, KIF3C, NUSAP1, TPX2

Genes annotated directly: located in, ISS (6):
- DYNLL1 (dynein light chain LC8-type 1)
- CDK1 (cyclin dependent kinase 1)
- TPPP (tubulin polymerization promoting protein)
- LSM14A (LSM14A mRNA processing body assembly factor)
- SKA3
- CDC42 (cell division cycle 42)

Further genes annotated to more specific terms (36):
- AURKB (aurora kinase B)
- RMDN1 (regulator of microtubule dynamics 1)
- MAP1S (microtubule associated protein 1S)
- GIT1 (GIT ArfGAP 1)
- KIF20B (kinesin family member 20B)
- NSMCE1 (NSE1 homolog, SMC5-SMC6 complex component)
- STAG1 (STAG1 cohesin complex component)
- KIF18A (kinesin family member 18A)
- SMC3 (structural maintenance of chromosomes 3)
- YPEL5 (yippee like 5)
- MAPRE1 (microtubule associated protein RP/EB family member 1)
- AURKA (aurora kinase A)
- CEP295 (centrosomal protein 295)
- KIF18B (kinesin family member 18B)
- RACGAP1 (Rac GTPase activating protein 1)
- F1MFW0
- RAE1 (ribonucleic acid export 1)
- BCCIP (BRCA2 and CDKN1A interacting protein)
- MAPRE3 (microtubule associated protein RP/EB family member 3)
- KATNA1 (katanin catalytic subunit A1)
- HAUS7 (HAUS augmin like complex subunit 7)
- RMDN2 (regulator of microtubule dynamics 2)
- RMDN3 (regulator of microtubule dynamics 3)
- HAUS6 (HAUS augmin like complex subunit 6)
- CNTRL (centriolin)
- PLK1 (polo like kinase 1)
- TUBG1 (tubulin gamma 1)
- HSF1 (heat shock transcription factor 1)
- ASPM
- STAG2 (STAG2 cohesin complex component)
- MAP10 (microtubule associated protein 10)
- HAUS1 (HAUS augmin like complex subunit 1)
- MISP
- EML1 (EMAP like 1)
- HAUS4 (HAUS augmin like complex subunit 4)
- KAT5 (lysine acetyltransferase 5)

GO term: mitotic spindle
A spindle that forms as part of mitosis. Mitotic and meiotic spindles contain distinctive complements of proteins associated with microtubules.
Identifier: GO:0072686
Parent terms: is a spindle
Child terms with annotated genes: mitotic spindle astral microtubule (3); centralspindlin complex (2); mitotic spindle pole (28); mitotic spindle midzone (7); mitotic spindle microtubule (9)
